aromatic amino acid metabolic process
Danio rerio, Gene Ontology annotations

The chemical reactions and pathways involving aromatic amino acid family, amino acids with aromatic ring (phenylalanine, tyrosine, tryptophan).

Identifier: GO:0009072
Synonyms: aromatic amino acid family metabolic process; aromatic amino acid family metabolism
Parent terms: is a amino acid metabolic process; is a carboxylic acid metabolic process
Child terms with annotated genes: aromatic amino acid catabolic process (12); 'de novo' NAD+ biosynthetic process from L-tryptophan (4)
Aspect: biological process
Evidence codes: IEA electronic annotation

Genes annotated directly: involved in, IEA (5):
th2, tat, hpda, tph2, fah

Further genes annotated to more specific terms (9):
- haao (3-hydroxyanthranilate 3,4-dioxygenase)
- hal (histidine ammonia-lyase)
- hdc (histidine decarboxylase)
- kynu (kynureninase)
- amdhd1 (amidohydrolase domain containing 1)
- tdo2b (tryptophan 2,3-dioxygenase b)
- afmid (arylformamidase)
- tdo2a (tryptophan 2,3-dioxygenase a)
- kmo (kynurenine 3-monooxygenase)
